carnitine palmitoyltransferase I deficiency
Mus musculus, Rat Genome Database disease ontology annotations

A lipid metabolism disorder that is characterized by impaired mitochondrial oxidation of long chain fatty acids in the liver and kidneys resulting in episodes of illness- or fasting-induced hypoketotic hypoglycemia, and has material basis in autosomal recessive inheritance of homozygous or compound heterozygous mutation in the carnitine palmitoyltransferase 1A gene (CPT1A) on chromosome 11q13.

Identifier: DOID:0090129
Synonyms: carnitine palmitoyl transferase 1A deficiency; carnitine palmitoyl transferase 1 deficiency; carnitine palmitoyltransferase 1 deficiency; Carnitine Palmitoyltransferase IA Deficiency; carnitine palmitoyl transferase IA deficiency; CARNITINE PALMITOYLTRANSFERASE TYPE I DEFICIENCY
Parent terms: is a lipid metabolism disorder; is a hypoglycemia
Evidence codes: IAGP association of genotype and phenotype; ISO sequence orthology

Genes annotated directly (2):
- Cpt1a (carnitine palmitoyltransferase 1a, liver): IAGP from MouseDO; ISO from CTD; ISO from OMIM; 1 more
- Tanc2 (tetratricopeptide repeat, ankyrin repeat and coiled-coil containing 2): ISO from ClinVar PMID:25741868
